Organism: Homo sapiens
Source: Harmonizome dataset GeneRIF Biological Term Annotations
Set type: biological term
Association: gene-biological term associations from literature-supported statements describing functions of genes
Measurement: association by literature curation

Genes (91):
- AAK1 (AP2 associated kinase 1)
- ACAN (aggrecan)
- ACE (angiotensin I converting enzyme)
- ADAMTS4 (ADAM metallopeptidase with thrombospondin type 1 motif 4)
- ADAMTS5 (ADAM metallopeptidase with thrombospondin type 1 motif 5)
- ADRB2 (adrenoceptor beta 2)
- AGTR1 (angiotensin II receptor type 1)
- APOE (apolipoprotein E)
- ATM (ATM serine/threonine kinase)
- ATOH7 (atonal bHLH transcription factor 7)
- ATP7B (ATPase copper transporting beta)
- ATXN3 (ataxin 3)
- BACE1 (beta-secretase 1)
- BAX (BCL2 associated X, apoptosis regulator)
- BLVRA (biliverdin reductase A)
- CACNA1A (calcium voltage-gated channel subunit alpha1 A)
- CACNA2D3 (calcium voltage-gated channel auxiliary subunit alpha2delta 3)
- CASP9 (caspase 9)
- CCL2 (C-C motif chemokine ligand 2)
- CCR2 (C-C motif chemokine receptor 2)
- CD74 (CD74 molecule)
- CDC42 (cell division cycle 42)
- CHIA (chitinase acidic)
- CHRM3 (cholinergic receptor muscarinic 3)
- CLOCK (clock circadian regulator)
- COMT (catechol-O-methyltransferase)
- COPG1 (coat protein complex I subunit gamma 1)
- CR1 (complement C3b/C4b receptor 1 (Knops blood group))
- CRBN (cereblon)
- CREB1 (cAMP responsive element binding protein 1)
- CTSD (cathepsin D)
- CUL3 (cullin 3)
- CYP2D6 (cytochrome P450 family 2 subfamily D member 6 (gene/pseudogene))
- DMPK (DM1 protein kinase)
- DRD1 (dopamine receptor D1)
- EGFR (epidermal growth factor receptor)
- EPS15 (epidermal growth factor receptor pathway substrate 15)
- ESR1 (estrogen receptor 1)
- ESRRG (estrogen related receptor gamma)
- EWSR1 (EWS RNA binding protein 1)
- FGF9 (fibroblast growth factor 9)
- FN1 (fibronectin 1)
- GDF5 (growth differentiation factor 5)
- GGA1 (golgi associated, gamma adaptin ear containing, ARF binding protein 1)
- GGA2 (golgi associated, gamma adaptin ear containing, ARF binding protein 2)
- GGA3 (golgi associated, gamma adaptin ear containing, ARF binding protein 3)
- GRIP1 (glutamate receptor interacting protein 1)
- GRM5 (glutamate metabotropic receptor 5)
- GRN (granulin precursor)
- HLA-B (major histocompatibility complex, class I, B)
- HTT (huntingtin)
- IAPP (islet amyloid polypeptide)
- IL10 (interleukin 10)
- IL18 (interleukin 18)
- IL6 (interleukin 6)
- IRF4 (interferon regulatory factor 4)
- ITGA4 (integrin subunit alpha 4)
- KIF11 (kinesin family member 11)
- KISS1R (KISS1 receptor)
- KLHL7 (kelch like family member 7)
- KRAS (KRas proto-oncogene, GTPase)
- MAN1B1 (mannosidase alpha class 1B member 1)
- MEN1 (menin 1)
- MMP1 (matrix metallopeptidase 1)
- MMP12 (matrix metallopeptidase 12)
- MMP3 (matrix metallopeptidase 3)
- OSBP (oxysterol binding protein)
- PACSIN1 (protein kinase C and casein kinase substrate in neurons 1)
- PANX1 (pannexin 1)
- PER2 (period circadian regulator 2)
- PEX19 (peroxisomal biogenesis factor 19)
- PEX5 (peroxisomal biogenesis factor 5)
- PEX7 (peroxisomal biogenesis factor 7)
- POU5F1 (POU class 5 homeobox 1)
- PPARG (peroxisome proliferator activated receptor gamma)
- PPP2CA (protein phosphatase 2 catalytic subunit alpha)
- PRKCB (protein kinase C beta)
- RAB11FIP1 (RAB11 family interacting protein 1)
- RHOA (ras homolog family member A)
- SAMHD1 (SAM and HD domain containing deoxynucleoside triphosphate triphosphohydrolase 1)
- SERPINA1 (serpin family A member 1)
- SLC2A9 (solute carrier family 2 member 9)
- SPARC (secreted protein acidic and cysteine rich)
- TERT (telomerase reverse transcriptase)
- TFR2 (transferrin receptor 2)
- TNF (tumor necrosis factor)
- TP53 (tumor protein p53)
- TP63 (tumor protein p63)
- TRB (T cell receptor beta locus)
- WIF1 (Wnt inhibitory factor 1)
- ZNF346 (zinc finger protein 346)

Gene set: back
